# low-density lipoprotein particle mediated signaling

Organism: Macaca mulatta
Source: Gene Ontology annotations
Aspect: biological process
Evidence codes: IEA electronic annotation

The series of molecular signals mediated by the detection of low-density lipoprotein particle.

Genes annotated directly (3):
- CD36 (CD36 molecule): involved in, IEA
- CDH13 (cadherin 13): involved in, IEA
- LPL (lipoprotein lipase): involved in, IEA

Identifier: GO:0055096
Synonyms: low-density lipoprotein mediated signalling; low-density lipoprotein particle mediated signal transduction; low-density lipoprotein particle-mediated signaling
Parent terms: is a lipoprotein particle mediated signaling; part of cellular response to low-density lipoprotein particle stimulus
